GO term: embryonic organ development
Species: Drosophila melanogaster
Database: Gene Ontology annotations
Description: Development, taking place during the embryonic phase, of a tissue or tissues that work together to perform a specific function or functions. Development pertains to the process whose specific outcome is the progression of a structure over time, from its formation to the mature structure. Organs are commonly observed as visibly distinct structures, but may also exist as loosely associated clusters of cells that work together to perform a specific function or functions.
Identifier: GO:0048568
Synonyms: embryonic organogenesis
Parent terms: is a animal organ development; part of embryo development
Child terms with annotated genes: embryonic heart tube development (24); embryonic hemopoiesis (29); embryonic organ morphogenesis (9); embryonic digestive tract development (6); embryonic brain development (1)
Aspect: biological process
Evidence codes: IBA biological aspect of ancestor; IEA electronic annotation

Genes annotated directly (4):
- exd (extradenticle): involved in, IBA
- N (Notch): involved in, IEA
- sd (scalloped): involved in, IBA
- sli (slit): involved in, IEA

Further genes annotated to more specific terms (55):
- asrij (asrij)
- betaggt-I (beta subunit of type I geranylgeranyl transferase)
- bsk (basket)
- Cdc42 (Cell division cycle 42)
- chb (chromosome bows)
- CHES-1-like (Checkpoint suppressor 1-like)
- Chi (Chip)
- Dfd (Deformed)
- gbb (glass bottom boat)
- gcm (glial cells missing)
- gcm2 (gcm2)
- Ggamma1 (G protein gamma subunit 1)
- H15 (H15)
- Hand (hand)
- Hmgcr (HMG Coenzyme A reductase)
- if (inflated)
- jumu (jumeau)
- LanB1 (LanB1)
- lz (lozenge)
- mid (midline)
- Mmp1 (Matrix metalloproteinase 1)
- Mmp2 (Matrix metalloproteinase 2)
- Mtl (Mig-2-like)
- mys (myospheroid)
- numb (numb)
- PDZ-GEF (PDZ domain-containing guanine nucleotide exchange factor)
- Pi3K92E (Phosphatidylinositol 3-kinase 92E)
- pnr (pannier)
- polo (polo)
- pon (partner of numb)
- puc (puckered)
- Pvf1 (PDGF- and VEGF-related factor 1)
- Pvf2 (PDGF- and VEGF-related factor 2)
- Pvf3 (PDGF- and VEGF-related factor 3)
- Pvr (PDGF- and VEGF-receptor related)
- qm (quemao)
- Rac1 (Rac1)
- Rac2 (Rac2)
- Rap1 (Rap1 GTPase)
- Ras85D (Ras oncogene at 85D)
- Rho1 (Rho1)
- RhoBTB (Rho-related BTB domain containing)
- RhoL (Rho-like)
- RhoU (RhoU)
- robo1 (roundabout 1)
- robo2 (roundabout 2)
- Sar1 (Secretion-associated Ras-related 1)
- shg (shotgun)
- sn (singed)
- spas (spastin)
- spo (spook)
- srp (serpent)
- tin (tinman)
- tup (tailup)
- Zfrp8 (Zinc finger protein RP-8)
